Organism: Homo sapiens
Source: Harmonizome dataset Reactome Pathways 2024
Set type: pathway
Association: protein-pathway associations from curated pathways
Measurement: association by literature curation

Genes (44):
TNFRSF10B, CREBBP, TNFRSF10A, BIRC5, CRADD, TRIAP1, PPP1R13B, TP63, STEAP3, FAS, TP53INP1, CASP6, CASP1, RABGGTB, PIDD1, TMEM219, BCL6, IGFBP3, TP53I3, APAF1, CHM, AIFM2, CASP2, BNIP3L, BID,
BAX, CASP10, TP73, TP53, BCL2L14, ZNF420, PMAIP1, PRELID3A, BBC3, PRELID1, TNFRSF10D, NDRG1, NLRC4, PERP, ATM, RABGGTA, TP53AIP1, TP53BP2, TNFRSF10C

Gene list: TP53 Regulates Transcription of Cell Death Genes
Link: https://reactome.org/PathwayBrowser/#/R-HSA-5633008
